Organism: Homo sapiens
Source: Gene Ontology annotations
Aspect: molecular function
Evidence codes: IBA biological aspect of ancestor; ISS sequence or structural similarity

Genes annotated directly (1):
- ZNG1E (Zn regulated GTPase metalloprotein activator 1E): enables, ISS (part of protein maturation; directly positively regulates aminopeptidase activity); IBA

Genes annotated directly: enables, IBA (4):
ZNG1C ZNG1B ZNG1F ZNG1A

GO term: zinc chaperone activity
Binding to and delivering zinc ions to a target protein.
Identifier: GO:0140827
Synonyms: zinc carrier activity
Parent terms: is a metallochaperone activity
